Organism: Homo sapiens
Source: DisGeNET, all sources
Class: Congenital Abnormality

Score 0.1 to 0.3 (14):
- TP63 (tumor protein p63)
- DDB2 (damage specific DNA binding protein 2)
- ERCC2 (ERCC excision repair 2, TFIIH core complex helicase subunit)
- ERCC3 (ERCC excision repair 3, TFIIH core complex helicase subunit)
- ERCC4 (ERCC excision repair 4, endonuclease catalytic subunit)
- ERCC5 (ERCC excision repair 5, endonuclease)
- IRF6 (interferon regulatory factor 6)
- XPA (XPA, DNA damage recognition and repair factor)
- XPC (XPC complex subunit, DNA damage recognition and repair factor)
- NAA10 (N-alpha-acetyltransferase 10, NatA catalytic subunit)
- RAX (retina and anterior neural fold homeobox)
- RIPK4 (receptor interacting serine/threonine kinase 4)
- BCOR (BCL6 corepressor)
- FREM2 (FRAS1 related extracellular matrix 2)

Score below 0.1, mostly text-mined (4):
RPE65, UVRAG, CKAP4, DLX3

Disease: Congenital ankyloblepharon
UMLS: C0152233
